# BHLHA15 (basic helix-loop-helix family member a15)

Organism: Homo sapiens
Source: ChEA3 tissue library, breast
Content: genes co-expressed with the factor in samples of this tissue

Co-expressed genes (300):
DUX4L46 LINC03041 CH17-13I23.2 TMEM72 PRPF38AP1 DUX4L35 EFCAB14P1 IGKV1OR2-118 AC026954.6 KRI1 IGKV1OR1-1 DUX4L21 KYNUP2 OR10AH1P UNC93B2 RP11-61K20.1 DUX4L27 SDCBP2P1 CICP5 GU182352.1 RGS8 EXOSC4 DUX4L17 RP11-314N2.2 BOLL
CCT8L2 B3GNT6 NANOGP7 NT5C1A OR4C3 CTD-2533K21.2 RP1-48J14.1 ATP5PBP6 RP13-254B10.1 KRT8P27 RP11-541H12.1 STK25P1 CTD-3187F8.12 KRTAP9-7 RP11-174E22.2 OR6K6 UNC93B8 RP11-81A22.5 RP11-815I9.3 LL22NC03-22A12.9 DUX4L37 RP11-560A7.1 RP11-211N8.6 AC068042.1 IGLVIVOR22-2
RP11-182E14.1 RESP18 DUX4L26 CT47A6 HCAR2 SOCS2P1 AC008746.10 RP11-552O4.2 AC009892.2 HAUS8P1 DUX4L34 RP11-339B21.8 RP11-66N11.6 TRIL ST6GALNAC6 RP11-166N6.1 AXIN1 LL22NC03-48A11.14 PLEKHG5 CTC-425K20.1 RP11-162O12.1 AMMECR1LP1 ST7L RP11-452D2.1 RP1-102E24.6
FDPSP8 RP11-192B18.1 RCC2P8 AC005255.5 TRPC7 PVALEF MTCYBP19 CEACAM21 RP11-322N21.2 RP11-12P19.2 RP11-196G18.1 CA10 GAS2L1 AC005034.2 GS1-466O4.3 BECN2 COX15 IZUMO4 WIZP1 PRSS46P FKBP4P2 NALF2 RP11-486E2.1 OR3A3 RP11-312J18.7
RPL23AP14 RP11-26C10.1 PSORS1C2 ATG14 GXYLT1P4 LIPT1 KY CCER1 HMGN2P28 CABP2 RP11-591L14.1 KRT18P38 MTND6P19 PNPLA1 RP11-537H15.4 CICP26 IGHEP1 AARS1P1 RP11-23B5.2 IFNWP4 AC018735.1 SPEM1 OR2AQ1P POLR3GP2 LL22NC03-84E4.11
FAM90A22 SPEM2 RP11-46P12.1 OR10AA1P RP11-56P9.6 RP11-567B20.1 POU4F3 ZNF660 AK6P1 NKX2-4 CTD-2037K23.1 RP11-46D6.5 FRMPD2B RP11-446H18.1 STRADBP1 RP11-344A7.1 RP11-235P11.1 RP11-72M10.4 HIGD1AP17 AC005154.7 RPL7P22 KRT18P50 RP11-301G19.2 RP11-191H23.1 LRRC74A
PSORS1C1 XRCC6P5 UGT1A13P H2BW2 RP11-46D6.4 OR5BJ1P ST13P11 AC017081.2 SPAG11A RP13-177J6.3 REN AC016700.4 CLEC4GP1 USP17L8 RP11-820I16.2 RP11-393N4.1 RP11-106M3.2 HMGN1P32 ADRB3 DUX4L32 TMEM198 OR4C45 SOAT2 RP11-811I15.1 TMED10P2
GSTA11P RP3-422G23.4 FAM90A4P EIF4E1B TUBB1P1 MAF1 RP11-384D10.1 OR6Q1 ACE3P AC027612.1 FGFR3P1 PRDX2P1 OR51F1 CLCNKB HMGB3P2 BST1 SPZ1 TUBB8P11 RP11-485B17.10 MTCP1 UGT3A1 KRTAP6-1 BEND5 NOP56P2 AC139143.2
CCT8L1P CTC-339O9.2 CTBP2P4 OR13K1P AC019109.1 RP11-211A18.1 RP11-586E1.1 DLGAP3 RP11-272G22.3 GLB1L SAPCD2P3 CIMAP1D GALR2 HLA-DQB3 RP11-568G11.5 JAKMIP2 SLC22A13 SLC25A3P1 USP17L11 FAM90A1 RP11-81B10.2 LIN28AP2 RPL36AP39 AP000721.4 OXCT2
AADACL3 RP11-270M14.1 RBM22P5 MKRN2OS USP49 OR7E111P OR52H1 RP11-147K6.1 RP11-335L23.2 RPS12P21 RP1-52J10.9 MADCAM1 IGLV2-28 PFN1P12 SYT6 POLR3K ECM1P1 SLC35F4 CTC-360J11.7 RP11-188C12.2 MST1L EXOC7P1 ASPG AC093724.2 CLUH
AC008694.3 GS1-124K5.9 CTD-2126E3.5 RPL7P12 CEACAM16 RPS4XP1 TRPC3 FER1L5 USP17L15 RP11-231I13.2 PSMC1P6 RP11-478C6.1 ERG RP3-431P23.2 WBP1LP7 OR4A15 KRT8P42 SUN3 KIAA0586 TLL2 RP11-281P11.1 CLDN17 SYN2 RP11-88I21.1 CCIN
SLC31A1P1 OR13E1P LCE1A IGHVII-53-1 OR3A2 SLC4A3 HINT2P1 ELOCP24 RP11-718M20.5 SLC25A6P5 AC008268.2 TRIM7 HSPA12A CAV3 ATP6V0CP1 TP53TG5 SLC1A7 RP11-481L19.2 PPIAP13 GJB6 VSTM5 KB-1517D11.2 MYLK2 OR6B1 STX1A
